Organism: Drosophila melanogaster
Source: Gene Ontology annotations
Aspect: cellular component
Evidence codes: IBA biological aspect of ancestor

Genes annotated directly (2):
- promL (prominin-like): is active in, IBA
- CG45067 (uncharacterized protein): is active in, IBA

GO term: prominosome
An extracellular membrane-bounded vesicle that contains prominin proteins (in mouse Prom1/CD33 or Prom2) and are found in body fluids including ventricular fluid, saliva, urine and seminal fluid. In the ventricular fluid of the developing mouse brain two major classes of these particles have been observed (P2 particles of 500-1000 nm and P4 particles of 50-80 nm) which likely originate from microvilli, primary cilia and/or the midbody of neuroepithelial cells. The physiological role is not known.
Identifier: GO:0071914
Synonyms: prominin-containing extracellular membrane vesicle
Parent terms: is a extracellular vesicle
